Organism: Mus musculus
Source: miEAA, NPInter mature

microRNAs (6):
- mmu-miR-344d-3p
- mmu-miR-344e-3p
- mmu-miR-1192
- mmu-miR-495-3p
- mmu-miR-33-5p
- mmu-miR-410-3p

microRNA set: NONMMUG019712
